Set: Biosynthesis and turnover of 1 deoxy sphingoid bases
Species: Homo sapiens
Database: Harmonizome dataset WikiPathways Pathways 2024
Link: https://www.wikipathways.org/pathways/WP5179.html
Set type: pathway
Association: protein-pathway associations from curated pathways
Measurement: association by literature curation

Genes (8):
- KDSR (3-ketodihydrosphingosine reductase)
- SPHK2 (sphingosine kinase 2)
- ASAH1 (N-acylsphingosine amidohydrolase 1)
- SGPP2 (sphingosine-1-phosphate phosphatase 2)
- SPTLC1 (serine palmitoyltransferase long chain base subunit 1)
- SGPP1 (sphingosine-1-phosphate phosphatase 1)
- SPHK1 (sphingosine kinase 1)
- SPTLC2 (serine palmitoyltransferase long chain base subunit 2)
